# 1P36 Copy Number Variation Syndrome WP5345

Organism: Homo sapiens
Source: Enrichr library WikiPathways 2024 Human
Set type: genes taking part in a curated pathway
Resource: https://www.wikipathways.org/

Genes (102):
- ACAP3 (ArfGAP with coiled-coil, ankyrin repeat and PH domains 3)
- AGRN (agrin)
- ANKRD65 (ankyrin repeat domain 65)
- ARF6 (ARF GTPase 6)
- ATAD3A (ATPase family AAA domain containing 3A)
- ATAD3B (ATPase family AAA domain containing 3B)
- ATAD3C (ATPase family AAA domain containing 3C)
- AURKAIP1 (aurora kinase A interacting protein 1)
- B3GALT6 (beta-1,3-galactosyltransferase 6)
- BTLA (B and T lymphocyte associated)
- C1orf159 (chromosome 1 open reading frame 159)
- C1QTNF12 (C1q and TNF related 12)
- CALML6 (calmodulin like 6)
- CCNL2 (cyclin L2)
- CD160 (CD160 molecule)
- CDK11A (cyclin dependent kinase 11A)
- CDK11B (cyclin dependent kinase 11B)
- CFAP74 (cilia and flagella associated protein 74)
- COMMD1 (copper metabolism domain containing 1)
- CPTP (ceramide-1-phosphate transfer protein)
- CUL3 (cullin 3)
- DKK3 (dickkopf Wnt signaling pathway inhibitor 3)
- DLL1 (delta like canonical Notch ligand 1)
- DLST (dihydrolipoamide S-succinyltransferase)
- DVL1 (dishevelled segment polarity protein 1)
- ELAVL1 (ELAV like RNA binding protein 1)
- ESR1 (estrogen receptor 1)
- FAAP20 (FA core complex associated protein 20)
- FNDC10 (fibronectin type III domain containing 10)
- GABRD (gamma-aminobutyric acid type A receptor subunit delta)
- GDE1 (glycerophosphodiester phosphodiesterase 1)
- GNB1 (G protein subunit beta 1)
- GRIK2 (glutamate ionotropic receptor kainate type subunit 2)
- HES4 (hes family bHLH transcription factor 4)
- HES5 (hes family bHLH transcription factor 5)
- HSPA8 (heat shock protein family A (Hsp70) member 8)
- IFIH1 (interferon induced with helicase C domain 1)
- IFIT1 (interferon induced protein with tetratricopeptide repeats 1)
- INTS10 (integrator complex subunit 10)
- INTS11 (integrator complex subunit 11)
- INTS13 (integrator complex subunit 13)
- INTS14 (integrator complex subunit 14)
- INTS4 (integrator complex subunit 4)
- INTS9 (integrator complex subunit 9)
- ISG15 (ISG15 ubiquitin like modifier)
- KLHL17 (kelch like family member 17)
- KRT17 (keratin 17)
- LRP4 (LDL receptor related protein 4)
- MCM2 (minichromosome maintenance complex component 2)
- MEPCE (methylphosphate capping enzyme)
- METTL14 (methyltransferase 14, N6-adenosine-methyltransferase non-catalytic subunit)
- MIB2 (MIB E3 ubiquitin protein ligase 2)
- MMP23B (matrix metallopeptidase 23B)
- MORN1 (MORN repeat containing 1)
- MRPL20 (mitochondrial ribosomal protein L20)
- MUSK (muscle associated receptor tyrosine kinase)
- MXRA8 (matrix remodeling associated 8)
- NADK (NAD kinase)
- NOC2L (NOC2 like nucleolar associated transcriptional repressor)
- OR4F16 (olfactory receptor family 4 subfamily F member 16)
- OR4F29 (olfactory receptor family 4 subfamily F member 29)
- OR4F5 (olfactory receptor family 4 subfamily F member 5)
- PANK4 (pantothenate kinase 4 (inactive))
- PARD6B (par-6 family cell polarity regulator beta)
- PERM1 (PPARGC1 and ESRR induced regulator, muscle 1)
- PEX10 (peroxisomal biogenesis factor 10)
- PEX12 (peroxisomal biogenesis factor 12)
- PEX2 (peroxisomal biogenesis factor 2)
- PEX5 (peroxisomal biogenesis factor 5)
- PHKG2 (phosphorylase kinase catalytic subunit gamma 2)
- PLCH2 (phospholipase C eta 2)
- PLEKHN1 (pleckstrin homology domain containing N1)
- PRKCZ (protein kinase C zeta)
- PUSL1 (pseudouridine synthase like 1)
- RBX1 (ring-box 1)
- RER1 (retention in endoplasmic reticulum sorting receptor 1)
- RNF223 (ring finger protein 223)
- SAMD11 (sterile alpha motif domain containing 11)
- SCNN1D (sodium channel epithelial 1 subunit delta)
- SDF4 (stromal cell derived factor 4)
- SKI (SKI proto-oncogene)
- SLC35E2B (solute carrier family 35 member E2B)
- SMAD2 (SMAD family member 2)
- SMAD3 (SMAD family member 3)
- SMAD4 (SMAD family member 4)
- SSU72 (SSU72 homolog, RNA polymerase II CTD phosphatase)
- TAS1R3 (taste 1 receptor member 3)
- TGFB1 (transforming growth factor beta 1)
- TMEM278 (transmembrane protein 278)
- TMEM52 (transmembrane protein 52)
- TNFRSF14 (TNF receptor superfamily member 14)
- TNFRSF18 (TNF receptor superfamily member 18)
- TNFRSF4 (TNF receptor superfamily member 4)
- TNFSF18 (TNF superfamily member 18)
- TNFSF4 (TNF superfamily member 4)
- TRAF2 (TNF receptor associated factor 2)
- TRAF5 (TNF receptor associated factor 5)
- TRIM25 (tripartite motif containing 25)
- UBE2J2 (ubiquitin conjugating enzyme E2 J2)
- VEGFA (vascular endothelial growth factor A)
- VTN (vitronectin)
- VWA1 (von Willebrand factor A domain containing 1)
